Organism: Homo sapiens
Source: Harmonizome dataset GO Biological Process Annotations 2023
Set type: biological process
Association: gene-biological process associations from curated gene annotations
Measurement: association by literature curation

Genes (30):
- FLNC (filamin C)
- WDR1 (WD repeat domain 1)
- SYNPO2L (synaptopodin 2 like)
- CAPN3 (calpain 3)
- LMOD2 (leiomodin 2)
- MYH7 (myosin heavy chain 7)
- MYOZ2 (myozenin 2)
- SIX4 (SIX homeobox 4)
- ANKRD1 (ankyrin repeat domain 1)
- CSRP1 (cysteine and glycine rich protein 1)
- CASQ1 (calsequestrin 1)
- MYH6 (myosin heavy chain 6)
- ACTN2 (actinin alpha 2)
- TTN (titin)
- MYOM2 (myomesin 2)
- KRT19 (keratin 19)
- TNNT2 (troponin T2, cardiac type)
- TCAP (titin-cap)
- TNNT3 (troponin T3, fast skeletal type)
- CSRP3 (cysteine and glycine rich protein 3)
- MYH3 (myosin heavy chain 3)
- TPM1 (tropomyosin 1)
- CSRP2 (cysteine and glycine rich protein 2)
- FHOD3 (formin homology 2 domain containing 3)
- MYPN (myopalladin)
- MYOZ1 (myozenin 1)
- MYLK3 (myosin light chain kinase 3)
- TNNT1 (troponin T1, slow skeletal type)
- OBSCN (obscurin, cytoskeletal calmodulin and titin-interacting RhoGEF)
- BMP10 (bone morphogenetic protein 10)

Gene set: sarcomere organization
The myofibril assembly process that results in the organization of muscle actomyosin into sarcomeres. The sarcomere is the repeating unit of a myofibril in a muscle cell, composed of an array of overlapping thick and thin filaments between two adjacent Z discs. (Gene Ontology, GO_0045214)
Link: http://amigo.geneontology.org/amigo/term/GO_0045214
